# PKACA/PRKACA

Organism: Homo sapiens
Source: PTMsigDB
Category: kinase substrate sites curated by PhosphoSitePlus

Substrates and sites (358):
- CUL5: S730
- VIM: S72; S73; S39
- SPTBN1: T2159
- PDE3A: S428; S312; S438
- AKAP9: S43
- PDE5A: S102
- UBE3A: T485
- TNNI3: S23; S166; S39; S24
- PTK2B: S778
- SCN5A: S524; S525; S528; S516
- ABCA1: S1042; S2054
- RB1: S780
- IQGAP2: T716
- CCND1: S197; S234; S90
- TPR: S2108
- BCAM: S621
- STK24: T18
- BIRC5: S20
- MLXIPL: S196
- PLCB3: S1105
- KCNQ2: S455; S438
- PFKFB2: S466
- POU3F2: S360
- PRKAB1 (protein kinase AMP-activated non-catalytic subunit beta 1): S24
- OFD1: S735; S899
- ACADVL: S586
- ATP5IF1: S39
- SRC: S17; Y419
- VDR (vitamin D receptor): S182
- MYOM2: S76
- NSFL1C: S176
- PAH: S16
- APPL1: S410
- H1-4: S36
- HSP90AA1: T90
- ESPL1: S1501
- GSK3B: S9
- P84243: S10; S28
- CTBP1: T144
- FLNA: S2152
- PDE4B: S133
- RGS10: S176; S168
- GRIA1: S863
- RAF1: S259; S621; S43
- PDE4A: S145
- SREBF1: S338; S314
- GRK1: S21
- IMMT: S528
- NDE1: S306; T131
- SLC26A4: T717
- HEXIM1: S158
- CFTR: S670; S753; S737; S712; S768; S660; S795; S700; S813
- DISC1: S58; S713
- NCF1: S320; S370; S328; S359
- VTN: S397
- TRPC6: T70
- RCAN1: S93
- CEBPB: S288
- GLI1: T374; S544; S640; S560
- PHOX2A: S153
- SNAI1: S11
- PLEC (plectin): S4642
- PDE4D: S13; S54; S126; S126
- CYP3A4: S116; S478; S119; S134; S259
- NKD2: S223
- CHCHD3: T11
- GPR15: S357
- CDK16: S119; S110; S153; S12
- CD44 (CD44 molecule (IN blood group)): S697
- VASP (vasodilator stimulated phosphoprotein): T278; S239; S157
- FYN: S21
- FCER1G: S69
- APOBEC3B: T214
- KSR1: S888
- KCNN4: S334
- ETV5 (ETS variant transcription factor 5): S367
- CREB1: S119
- NCOR1: S70
- SERPINF1: S227
- PHF2: S899; S1056; S757; S954
- GMFB: S83; T27
- YWHAZ: S58
- ENSA: S109
- KRAS: S181
- UHRF1: S298
- TFAP2A: S239
- ATP1A1: S943
- PSMC5: S120
- TP53: S378
- NDRG1: T366; S330
- PPP1R1B: T34
- PRKAR2B: S114
- PPP1R1C: T34
- CSK: S364
- AICDA: S38; T27
- GRK7: S36; S23
- ARFGEF1: S883
- SRSF2: S171; S121; S128; S130
- TPH1: S260; S58
- TFAM: S56; S55; S61; S160
- PTPN7: S44
- POU5F1: S288; S289
- GNA13: T203
- UFD1 (ubiquitin recognition factor in ER associated degradation 1): S229
- GPKOW: T316; S27
- CACNA1C: S1535; S1981
- SLC8B1: S258
- KCNJ2: S425
- CASP9 (caspase 9): S99; S195; S183
- GATA3: S308
- SGK1: T369
- GSK3A: S21
- PPP1R14C: T73
- ASIC1: S525
- NCOA3: S857
- CIITA: S1050; S834
- KCNQ1: S27
- NFKB1: S337
- GCM1: S275; S269
- NR5A2: S510
- PJA2: T389; S342
- HRH1 (histamine receptor H1): S398
- LCP1: S5
- ADRB2: S345; S346; S261; S262
- ARHGAP17: S702
- SUN2: S54; S12; S116
- TRPV1: S502
- LRP6: T1548
- NF2: S518; S10
- RASD2: S239
- LRRK2: S1443; S935; S1444; S910
- ULK2: S1027
- E2F1: T130; S364; S235
- GAD1: T91
- BRSK2: T260
- CDC37: S97
- PTBP1: S16
- DYNLRB1: S73
- RASSF1: S203
- HSPB8: S57
- PPM1B (protein phosphatase, Mg2+/Mn2+ dependent 1B): S195
- PDE10A: T16
- ARPP19: S104
- RPS19: S59
- PIK3CG: T1024
- TRPV5: T708
- LAMTOR4: S67
- PTPN12: S435; S39
- ADD1: S726
- ESR1: S236; S305
- RPTOR: S791
- MAP2: S1679; S1710; S1782
- GLI3: S980; S865; S849; S1006; S907; S877
- TRIP10: T225
- FXYD1: S83; S88
- MORC2: T582
- DDB1 (damage specific DNA binding protein 1): S645
- TTN: S4065; S4185; S4010
- TRIM71: S3
- SLC4A4: S1026
- DNM1L: S637
- BNIP3: T188
- KDM3A: S265
- RELA: S42; S45; S276
- PPP1R14A: T38
- KCNN2: S464; S135; S569; S567; S568
- PPP1R1A: T35; T75; S67
- SRF (serum response factor): T159
- DMTN: S403
- TPH2: S19
- RXRA: S27
- RAP1A: S180
- SORBS2: S259
- TAL1: S172
- CBX3: S93
- ALOX5: S272; S524; S448; S671
- TRPA1: S972; S317; S428; S86
- MCOLN1: S559; S557
- TAGLN2: S163
- PDE11A (phosphodiesterase 11A): S117; S162
- BAD: S99; S75; S118
- LCK: S42
- RAP1GAP: S499; S490
- CA9: T443
- KCNA4: T601
- DNAJC5: S10
- APOBEC3G: T32
- WT1 (WT1 transcription factor): S393; S365
- CTPS1 (CTP synthase 1): T455
- TRPV4: S824
- CAPN1: S474; S418; S256; S415; S255
- RET (ret proto-oncogene): S696
- P0DMV8: S418
- RAP1B (RAP1B, member of RAS oncogene family): S179; S180
- CLDN3 (claudin 3): T192
- KLHL3: S433
- DAP3: T186; S220; S31; S185
- ARHGEF6: S684
- MAPT: S320; S267; S156; S320; S262; S324; S316; S293; S409; S214; S356; T245; S416; S305; S726; S579; S531; S673
- PARK7: T154
- HSPB1: T143; S82; S78
- HSPB6: S16
- NOXA1: S172; S461
- MAPKAPK5: S115
- TRPC5: S794; S796
- DSP: S2849
- STMN1: S63; S16
- HLA-A: S337; S343
- HSP90AB1: T89
- ADRB1: S312
- SEPTIN7: T198
- CTNNB1: S675; S45; S179; S552
- CAD (carbamoyl-phosphate synthetase 2, aspartate transcarbamylase, and dihydroorotase): S1406; S1859; H1856
- URI1: S372
- ZFP36L1: S54; S334
- HDAC8: S39
- PLN: S16
- CARM1: S447
- PFKFB3: S461
- KCNJ3: S385
- PLCG1: S1248
- PKD2L1: S685; S682; S686
- AVPR2: S255
- RGS13: T41
- PRKACA: T198; S339
- ATG16L1: S269; S268
- PDZK1: S505
- ORAI1: S34
- KCNH2: S1137; S890; T895; S283
- PDE4C: S13
- PARP1: S465; S782; S785
- CACNA1H: S1107
- MYBPC3 (myosin binding protein C3): S284; S311; S304; S275
- PTPN11: S189; T73
- ITGB4: S1364
- NLRP3: S295
- ATR: S435
- SUFU: S346
- GJA1: S373; S369; S365; S364
- KCNJ13: S287
- AKAP12: S772; S698; S696; S627
- PSMD11: S14
- SRSF1: S119
- INVS: T795
- ATXN1: S775
- DACT1: S827; S237
- NDUFS4: S173
- CAMKK1: S74; S475
- TPPP: T92; S159; S32
- PREX1: S436
- STAR: S195; S57
- SIK3: S626; S551; T469
- SNAP25: T29; S187; T138; S28
- SEC14L2: S289
- EMD: S49
- HIF1A: S465; T63; S727; S809; T700; T455; S692; S761; S760
- KDELR1: S209
- STK38: S11; S10
- MC4R: T312
- MAP1LC3A: S12
- Q02080-2: S324
- PSMD2: S361
- MARK2: S409
- SNAPIN: S50
- NPR1: S529
- RAP1GAP2: S7
- SLK (STE20 like kinase): S189
- USP20: S333
- CDK9: S347
- ERBB2: T686
- RGS18: S216
- TNFRSF1A: T411; T417
- DLX3: S10
- LIPE: S951; S853
- FRAT1: S188
- GATA4: S262
- APP: S679
- PFN1: S138; S72
- TENT2: S116
- RASGRP2: S587
- GRIN2B: S1166
- PDE3B: S318; S296; S73
- LRP1: S4520
- CRHR1: S301
- CAMKK2: S495; S511; S100
- ITGA4: S1021
- KCND2: S552
- EMSY: T207
- POLD3: S458
- CUX1: S1270; S1215; S1237
- HDAC4: S265; S266; S584
- DTNB: T424; T11
- ANXA1: T216
- CTBP2 (C-terminal binding protein 2): S164
- KCNK9: S373
- MYLK: S1773
- CHKB: S39; S40
- KCNA1: S446
- LASP1: S146
- EZR (ezrin): S66
- AQP4 (aquaporin 4): S276
- Q16637: S187; S5; S8; S4; T85
- CAPN2: S369; T370
- KCNJ5: S412; T199
- GFAP (glial fibrillary acidic protein): S38; S13; S8; T7
- PKD2: S829
- AQP2 (aquaporin 2): S256
- HSF1: S320
- KCNQ5: S88
- FOXO1: S153; S276
- CSNK1A1: S242; S218
- NFATC1: S245; S269; S294
- PRKD1: S421
- SIK2: S358
- TGM2: S215; S216
- AURKA: T288
- TRPM8: S9; T17
- DDX25 (DEAD-box helicase 25): T239
- DES: T17; T76; S12
- KCNK3: S393
- CETN2 (centrin 2): S170
- PIN1: S71; S16
- NOS3: T495; S615; S1177; S633
- RASGRF1: S927
- CEACAM1: S461; S472; S512
- RHOA: S188
- PPP1R9A: S460
- SOX9: S64; S181
- ETV1: S216; S191; S334
- RARA: S369; S219
- PDE8A: S359
- TPI1: S58
- TBXA2R: T332; S330; S331; S324; S329
- STIM1: T389
- DUOX1: S955; S1217
- DOCK1: S1250
- MFN2: S442
- ABCB1 (ATP binding cassette subfamily B member 1): S683; S667; S671
- STK26: T178
- MSN: T558
- AQP5: S156
- HNRNPD: S87
- RYR2: S2031; S2808
- GFPT1: S235; S205; S205; S235
- PIK3R1: S83
- HDAC5: S279
- GSTA4 (glutathione S-transferase alpha 4): S189
- ARHGDIA: S174
- RRAD: S273
- TH: S44; S40; S71; S67; S40
- AKAP13: S1565; S2733
- NEDD4L: S342; S448; T367
- FHIP2B: S325
- CYP17A1: S258
- PPP2R5D: S75; S573; S60
- PKD1 (polycystin 1, transient receptor potential channel interacting): S4252
- CDKN2D: T141
- MARK3: T507
